Gene set: apoptotic nuclear changes
Species: Homo sapiens
Database: Harmonizome dataset GO Biological Process Annotations 2025
Description: Alterations undergone by nuclei at the molecular and morphological level as part of the execution phase of apoptosis. (Gene Ontology, GO_0030262)
Link: http://amigo.geneontology.org/amigo/term/GO:0030262
Set type: biological process
Association: gene-biological process associations from curated gene annotations
Measurement: association by literature curation

Genes (17):
ACVR1C, TOP2A, DEDD2, ENDOG, DNASE2, EXOG, DNASE2B, DFFB, CDK5RAP3, FOXL2, DNASE1L3, CECR2, DICER1, BLCAP, GPER1, ERN2, ACIN1
